OR2M7 (Homo sapiens): relations recorded in curated interaction databases

OR2M7 interacts with ANKLE2 (BioGRID) [PMID 33961781]; CYP51A1 (BioGRID) [PMID 33961781]; DCAKD (BioGRID) [PMID 33961781]; EIF2AK3 (BioGRID) [PMID 33961781]; EMC4 (BioGRID) [PMID 33961781]; ERMP1 (BioGRID) [PMID 33961781]; FADS1 (BioGRID) [PMID 33961781]; FNDC3A (BioGRID) [PMID 33961781]; GUCY1B1 (BioGRID) [PMID 33961781]; MARCHF6 (BioGRID) [PMID 33961781]; OSBPL8 (BioGRID) [PMID 33961781]; PKMYT1 (BioGRID) [PMID 33961781]; RHBDD1 (BioGRID) [PMID 33961781]; SQLE (BioGRID) [PMID 33961781]; TAP1 (BioGRID) [PMID 33961781]; TMEM68 (BioGRID) [PMID 33961781]; TMUB2 (BioGRID) [PMID 33961781]; UBE3A (BioGRID) [PMID 33961781]; UBQLN4 (BioGRID) [PMID 33961781]; UFL1 (BioGRID) [PMID 33961781]; ZC2HC1B (BioGRID) [PMID 33961781].